# NUP214

Organism: Homo sapiens
Source: miEAA, NPInter precursor

microRNAs (2):
hsa-mir-107, hsa-mir-6838
